GJB3
Homo sapiens, Harmonizome dataset Pathway Commons Protein-Protein Interactions

gap junction protein, beta 3, 31kDa. This gene is a member of the connexin gene family. The encoded protein is a component of gap junctions, which are composed of arrays of intercellular channels that provide a route for the diffusion of low molecular weight materials from cell to cell. Mutations in this gene can cause non-syndromic deafness or erythrokeratodermia variabilis, a skin disorder. Alternative splicing results in multiple transcript variants encoding the same protein. [provided by RefSeq, Jul 2008] (NCBI Entrez Gene Database, 2707)

Link: http://www.ncbi.nlm.nih.gov/gene/2707
Set type: interacting protein
Association: protein-protein associations from low-throughput or high-throughput protein-protein interaction data
Measurement: association by data aggregation

Genes (4):
- ELAVL1 (ELAV like RNA binding protein 1)
- UBC (ubiquitin C)
- TJP1 (tight junction protein 1)
- CNST (consortin, connexin sorting protein)
